Organism: Homo sapiens
Source: DoRothEA, low-confidence levels D and E
Confidence scale: A (highest, curated) to E (lowest, predicted from motifs or co-expression)

Confidence E, positive mode of regulation (36):
- BCL11B (BCL11 transcription factor B)
- BPIFC (BPI fold containing family C)
- CDSN (corneodesmosin)
- DLX1 (distal-less homeobox 1)
- DLX3 (distal-less homeobox 3)
- DLX6 (distal-less homeobox 6)
- DMRT3 (doublesex and mab-3 related transcription factor 3)
- FBXO17 (F-box protein 17)
- FOXD3 (forkhead box D3)
- FOXF2 (forkhead box F2)
- GRID2 (glutamate ionotropic receptor delta type subunit 2)
- HS3ST6 (heparan sulfate-glucosamine 3-sulfotransferase 6)
- IBSP (integrin binding sialoprotein)
- IGFBP3 (insulin like growth factor binding protein 3)
- IRS2 (insulin receptor substrate 2)
- KCTD1 (potassium channel tetramerization domain containing 1)
- LDAF1 (lipid droplet assembly factor 1)
- LGI4 (leucine rich repeat LGI family member 4)
- LY6G6C (lymphocyte antigen 6 family member G6C)
- MEIS3 (Meis homeobox 3)
- MMP17 (matrix metallopeptidase 17)
- MYC (MYC proto-oncogene, bHLH transcription factor)
- NCAM1 (neural cell adhesion molecule 1)
- NOTUM (notum, palmitoleoyl-protein carboxylesterase)
- PPP2R2C (protein phosphatase 2 regulatory subunit Bgamma)
- RFLNA (refilin A)
- RUNX2 (RUNX family transcription factor 2)
- SDR16C5 (short chain dehydrogenase/reductase family 16C member 5)
- SLC35F2 (solute carrier family 35 member F2)
- SORCS1 (sortilin related VPS10 domain containing receptor 1)
- SULF2 (sulfatase 2)
- TGM5 (transglutaminase 5)
- TMEM26 (transmembrane protein 26)
- TMEM39B (transmembrane protein 39B)
- TRIM7 (tripartite motif containing 7)
- WFIKKN2 (WAP, follistatin/kazal, immunoglobulin, kunitz and netrin domain containing 2)

Transcription factor: DLX5 (distal-less homeobox 5)
